# biphenyl metabolic process

Organism: Rattus norvegicus
Source: Gene Ontology annotations
Aspect: biological process
Evidence codes: IDA direct assay

The chemical reactions and pathways involving biphenyl, a toxic aromatic hydrocarbon used as a heat transfer agent, as a fungistat in packaging citrus fruits and in plant disease control. Biphenyl can be chlorinated with 1-10 chlorine molecules to form polychlorinated biphenyls (PCBs).

Genes annotated directly (1):
- Cyp4b1 (cytochrome P450, family 4, subfamily b, polypeptide 1): involved in, IDA PMID:9310344

Further genes annotated to more specific terms (2):
- Ugt1a1 (UDP glucuronosyltransferase family 1 member A1)
- Ugt2b1 (UDP glucuronosyltransferase 2 family, polypeptide B1)

Identifier: GO:0018879
Synonyms: biphenyl metabolism; xenene metabolic process; xenene metabolism
Parent terms: is a benzene-containing compound metabolic process
Child terms with annotated genes: biphenyl catabolic process (2)
